Disease: Miyoshi Muscular Dystrophy 1
Species: Homo sapiens
Database: DisGeNET, all sources
UMLS: C4551973
Class: Disease or Syndrome

Score 0.3 or more (1):
DYSF

Score below 0.1, mostly text-mined (6):
- ANO5 (anoctamin 5)
- ADD2 (adducin 2)
- CAPN3 (calpain 3)
- DCTN1 (dynactin subunit 1)
- PROM1 (prominin 1)
- PARVB (parvin beta)
